Set: KCNS1 IDG ionchannel ARCHS4 coexpression
Species: Homo sapiens
Database: Enrichr library ARCHS4 IDG Coexp
Set type: genes whose expression correlates most with the named gene across public RNA-seq samples
Resource: http://amp.pharm.mssm.edu/archs4

Genes (299):
ABCA2, ABR, AC255361.1, ADAM11, ADAM22, ADCY1, ADGRB2, ADGRL1, ADORA1, AGAP2, AIFM3, AK5, ANKRD24, ANKRD34A, APBA1, APBB1, APLP1, ARHGDIG, ARHGEF25, ARHGEF4, ARNT2, ASPHD1, ASPNAT, ATP1A2, ATP1A3,
ATP1B2, ATP2B2, ATP2B3, B3GAT1, B4GAT1, BCL2L2, BRSK1, BRSK2, BSN, CA11, CABP1, CACNG3, CADM2, CADM3, CALM1, CALM3, CALY, CAMK2A, CAMK2B, CAMK2N1, CAMKK1, CAMKK2, CAMTA2, CASKIN1, CCK,
CDH22, CDK5R2, CEND1, CERS1, CHD5, CHN1, CHRM1, CHST1, CLIP3, CLSTN1, CLSTN3, CNTNAP1, CPLX1, CPLX2, CPNE6, CRTC1, CTXN3, DDN, DIRAS1, DIRAS2, DKK3, DLG4, DLGAP1, DLGAP3, DNAJB2,
DNAJC6, DNM1, DOCK3, DRP2, ENO2, EPB41L1, EPHB6, FAIM2, FAM131B, FAM163B, FBXO2, FBXO41, FRMPD4, GABARAPL1, GABBR1, GABBR2, GABRA1, GABRA6, GABRD, GALNT17, GAS7, GDI1, GNAO1, GOLGA7B, GPR158,
GPR162, GPRC5B, GRIN1, GRIN2A, GRIN2C, GRM4, HAPLN4, HCN2, HPCA, HPCAL4, HRH3, HSPA12A, HTR5A, IDS, IGSF8, IQSEC2, IQSEC3, ITPKA, JPH3, JPH4, KBTBD11, KCNA1, KCNA2, KCNC1, KCNC2,
KCNC3, KCNH1, KCNH3, KCNJ4, KCNJ9, KCNQ2, KCNT1, KIAA0513, KIAA1549L, KIF1A, KIF3C, KIF5A, KIFC2, KLC2, KNDC1, LGI3, LMTK1, LMTK3, LONRF2, LRTM2, LYNX1, MAG, MAP1A, MAP3K10, MAPK8IP1,
MAPK8IP2, MAPK8IP3, MAPRE3, MAPT, MBP, MCF2L, MGAT5B, MPPED1, MT3, MTURN, MYRIP, NAP1L2, NAPB, NCDN, NCS1, NDRG2, NDRG4, NGB, NGEF, NMNAT2, NPTX1, NPTXR, NRGN, NRXN2, NXPH3,
NYAP1, OLFM1, OPCML, PACSIN1, PAQR6, PCDHGC5, PDE2A, PDXP, PDZD4, PHF24, PHYHIP, PI4KA, PIANP, PIP5K1C, PITPNM3, PKD1, PLEKHB1, PNMA3, PNMA8B, PPFIA3, PPFIA4, PPP2R2C, PPP3R1, PREPL, PRKAR1B,
PRKCE, PRKCG, PRKCZ, PRNP, PRRT1, PRRT2, PSD, PSD3, PTGDS, RAB11FIP4, RAB3A, RAB6B, RAP1GAP, RAPGEF4, RAPGEF5, RASGRF1, RBFOX1, RBFOX3, RCAN2, RIMS3, RIMS4, RP5-1187M17.10, RPH3A, RTN3, RUNDC3A,
SCAMP5, SCN1B, SCN2A, SCN2B, SCN8A, SEPTIN3, SEPTIN4, SEPTIN5, SEPTIN8, SERPINI1, SH3GL2, SHANK1, SHC3, SLC12A5, SLC17A7, SLC1A2, SLC22A17, SLC25A23, SLC6A17, SLC6A7, SLC8A2, SMIM10L2A, SMIM10L2B, SMIM43, SNAP25,
SNAP91, SNCB, SNPH, SOHLH1, SPARCL1, SPOCK1, SPRYD3, SPTAN1, SPTBN4, SRCIN1, STMN3, STX1A, STX1B, STXBP1, SULT4A1, SV2A, SV2B, SYN2, SYNGR1, SYNGR3, SYNJ1, SYNPR, SYP, SYT1, SYT7,
TCEAL6, TEF, THRA, TMEM130, TMEM151A, TMEM151B, TMEM178A, TMEM59L, TMOD2, TOLLIP, TOM1L2, TPPP, TSPAN7, TTBK1, TUBB4A, UNC13A, UNC5A, VAMP2, VSNL1, VXN, WBP2, YWHAG, YWHAH, ZNF365
